Organism: Homo sapiens
Source: Harmonizome dataset HMDB Metabolites of Enzymes
Set type: metabolite
Association: protein-metabolite associations by manual literature curation
Measurement: association by literature curation

Genes (39):
- B3GALT5 (beta-1,3-galactosyltransferase 5)
- B3GNT5 (UDP-GlcNAc:betaGal beta-1,3-N-acetylglucosaminyltransferase 5)
- CD1A (CD1a molecule)
- CD1B (CD1b molecule)
- CD1C (CD1c molecule)
- CD1D (CD1d molecule)
- CD1E (CD1e molecule)
- CPTP (ceramide-1-phosphate transfer protein)
- GBA2 (glucosylceramidase beta 2)
- GBGT1 (globoside alpha-1,3-N-acetylgalactosaminyltransferase 1 (FORS blood group))
- GLTP (glycolipid transfer protein)
- GLTPD2 (glycolipid transfer protein domain containing 2)
- GM2A (ganglioside GM2 activator)
- GPAA1 (glycosylphosphatidylinositol anchor attachment 1)
- LBP (lipopolysaccharide binding protein)
- NPC2 (NPC intracellular cholesterol transporter 2)
- PIGA (phosphatidylinositol glycan anchor biosynthesis class A)
- PIGB (phosphatidylinositol glycan anchor biosynthesis class B)
- PIGC (phosphatidylinositol glycan anchor biosynthesis class C)
- PIGF (phosphatidylinositol glycan anchor biosynthesis class F)
- PIGG (phosphatidylinositol glycan anchor biosynthesis class G (EMM blood group))
- PIGH (phosphatidylinositol glycan anchor biosynthesis class H)
- PIGK (phosphatidylinositol glycan anchor biosynthesis class K)
- PIGL (phosphatidylinositol glycan anchor biosynthesis class L)
- PIGM (phosphatidylinositol glycan anchor biosynthesis class M)
- PIGN (phosphatidylinositol glycan anchor biosynthesis class N)
- PIGO (phosphatidylinositol glycan anchor biosynthesis class O)
- PIGP (phosphatidylinositol glycan anchor biosynthesis class P)
- PIGQ (phosphatidylinositol glycan anchor biosynthesis class Q)
- PIGS (phosphatidylinositol glycan anchor biosynthesis class S)
- PIGT (phosphatidylinositol glycan anchor biosynthesis class T)
- PIGU (phosphatidylinositol glycan anchor biosynthesis class U)
- PIGV (phosphatidylinositol glycan anchor biosynthesis class V)
- PIGW (phosphatidylinositol glycan anchor biosynthesis class W)
- PIGX (phosphatidylinositol glycan anchor biosynthesis class X)
- PIGY (phosphatidylinositol glycan anchor biosynthesis class Y)
- PIGZ (phosphatidylinositol glycan anchor biosynthesis class Z (Gwada blood group))
- PLEKHA8 (pleckstrin homology domain containing A8)
- PLEKHA8P1 (pleckstrin homology domain containing A8 pseudogene 1)

Gene list: Ganglioside GQ1c (d18:0/26:0)
Link: http://www.hmdb.ca/metabolites/HMDB11945
